Organism: Xenopus tropicalis
Source: Gene Ontology annotations
Aspect: molecular function
Evidence codes: IEA electronic annotation

Genes annotated directly (2):
- tmem86a (transmembrane protein 86A): enables, IEA
- tmem86b (transmembrane protein 86B): enables, IEA

GO term: alkenylglycerophosphocholine hydrolase activity
Catalysis of the reaction: H2O + 1-(1-alkenyl)-sn-glycero-3-phosphocholine = L-1-glycero-3-phosphocholine + an aldehyde.
Identifier: GO:0047408
Parent terms: is a ether hydrolase activity
